# pore-forming activity

Organism: Mus musculus
Source: Gene Ontology annotations
Aspect: molecular function
Evidence codes: IBA biological aspect of ancestor; IDA direct assay; IEA electronic annotation; ISO sequence orthology

An activity in which a protein is inserted into the membrane of another cell where it forms transmembrane pores. Pores disrupts the integrity of the cell membrane, resulting in deregulated ion homeostasis, cellular dysfunction, and can result in cell death.

Genes annotated directly (7):
- AY761185 (cDNA sequence AY761185): enables, ISO
- Mmd (monocyte to macrophage differentiation-associated): enables, IEA
- Defa38 (defensin, alpha, 38): enables, ISO
- Mmd2 (monocyte to macrophage differentiation-associated 2): enables, IEA
- Prf1 (perforin 1 (pore forming protein)): enables, IEA
- Defa39 (defensin, alpha, 39): enables, ISO
- Mpeg1 (macrophage expressed gene 1): enables, IDA PMID:26402460

Genes annotated directly: enables, IBA (29):
Defa8, Defa11, Defa34, Defa23, Defa2, Defa35, Defa40, Defa15, Defa28, Defa31, Defa-rs12, Defa30, Defa41, Defa5, Defa10, Defa9, Defa17, Defa13, Defa25, Defa21, Defa12, Defa7, Defa16, Defa20, Defa14,
Defa1, Defa26, Defa3, Defa24

Genes annotated directly: enables, IBA; ISO (5):
- Defa-rs2 (defensin, alpha, related sequence 2)
- Defa29 (defensin, alpha, 29)
- Defa22 (defensin, alpha, 22)
- Defa4 (defensin, alpha, 4)
- Defa-rs10 (defensin, alpha, related sequence 10)

Identifier: GO:0140911
Synonyms: pore forming activity
Parent terms: is a molecular_function
